Organism: Candida tropicalis MYA-3404
Source: Gene Ontology annotations
Aspect: biological process
Evidence codes: IEA electronic annotation

Genes annotated directly (1):
- KEX2 (kexin): acts upstream of or within, IEA

GO term: peptide pheromone maturation
The generation of a mature, active peptide pheromone via processes unique to its processing and modification. An example of this process is found in Saccharomyces cerevisiae.
Identifier: GO:0007323
Synonyms: pheromone processing
Parent terms: is a protein maturation
